Disease: X-linked intellectual disability-psychosis-macroorchidism syndrome
Species: Rattus norvegicus
Database: Rat Genome Database disease ontology annotations
Description: A syndromic X-linked intellectual disability characterized by moderate intellectual deficit, manic-depressive psychosis, pyramidal signs and macroorchidism that has material basis in mutation in the MECP2 gene on chromosome Xq28.
Identifier: DOID:0060827
Synonyms: INTELLECTUAL DEVELOPMENTAL DISORDER, X-LINKED, SYNDROMIC 16; Lindsay-Burn syndrome; mental retardation with psychosis, pyramidal signs, and macroorchidism; MRX16; MRX79; MRXS13
Parent terms: is a syndromic X-linked intellectual disability; is a syndrome; is a psychotic disorder; is a Muscle Spasticity
Evidence codes: ISO sequence orthology

Genes annotated directly (3):
- Ddx3x (DEAD-box helicase 3, X-linked): ISO from ClinVar PMID:22722829
- Kdm5c (lysine demethylase 5C): ISO from ClinVar PMID:16541399
- Mecp2 (methyl CpG binding protein 2): ISO from OMIM; ISO from ClinVar PMID:10508514
